Phenotype: Macrothrombocytopenia
Organism: Homo sapiens
Source: Human Phenotype Ontology gene annotations
Identifier: HP:0040185
Synonyms: Macrothrombozytopenia
Parent terms: is a Thrombocytopenia; is a Increased mean platelet volume

Genes with this phenotype in their diseases (19):
- GP1BA (glycoprotein Ib platelet subunit alpha): Bernard-Soulier syndrome (ORPHA:274, very frequent); Autosomal dominant macrothrombocytopenia (ORPHA:140957, very frequent); Bernard-Soulier syndrome (OMIM:231200, 1/1)
- TUBA8 (tubulin alpha 8): macrothrombocytopenia, isolated, 2, autosomal dominant (OMIM:619840); Autosomal dominant macrothrombocytopenia (ORPHA:140957, very frequent)
- GATA1 (GATA binding protein 1): Thrombocytopenia with congenital dyserythropoietic anemia (ORPHA:67044, very frequent)
- GP1BB (glycoprotein Ib platelet subunit beta): Bernard-Soulier syndrome (ORPHA:274, very frequent); Autosomal dominant macrothrombocytopenia (ORPHA:140957, very frequent); Bernard-Soulier syndrome (OMIM:231200, 1/1)
- ITGA2B (integrin subunit alpha 2b): platelet-type bleeding disorder 16 (OMIM:187800, 5/5); Autosomal dominant macrothrombocytopenia (ORPHA:140957, very frequent)
- SLC35A1 (solute carrier family 35 member A1): SLC35A1-congenital disorder of glycosylation (OMIM:603585)
- ABCG5 (ATP binding cassette subfamily G member 5): Sitosterolemia (ORPHA:2882, frequent)
- TPM4 (tropomyosin 4): Autosomal dominant macrothrombocytopenia (ORPHA:140957, very frequent); bleeding disorder, platelet-type, 25 (OMIM:620486, 4/5)
- MYH9 (myosin heavy chain 9): macrothrombocytopenia and granulocyte inclusions with or without nephritis or sensorineural hearing loss (OMIM:155100, 2/2)
- TRPM7 (transient receptor potential cation channel subfamily M member 7): Autosomal dominant macrothrombocytopenia (ORPHA:140957, very frequent)
- TUBB1 (tubulin beta 1 class VI): Autosomal dominant macrothrombocytopenia (ORPHA:140957, very frequent); macrothrombocytopenia, isolated, 1, autosomal dominant (OMIM:613112, 2/2)
- DIAPH1 (diaphanous related formin 1): autosomal dominant nonsyndromic hearing loss 1 (OMIM:124900, 8/8)
- ACTN1 (actinin alpha 1): Autosomal dominant macrothrombocytopenia (ORPHA:140957, very frequent)
- GALE (UDP-galactose-4-epimerase): thrombocytopenia 13, syndromic (OMIM:620776, 5/5)
- ABCG8 (ATP binding cassette subfamily G member 8): Sitosterolemia (ORPHA:2882, frequent)
- GFI1B (growth factor independent 1B transcriptional repressor): Autosomal dominant macrothrombocytopenia (ORPHA:140957, very frequent); platelet-type bleeding disorder 17 (OMIM:187900, 14/14)
- GP9 (glycoprotein IX platelet): Bernard-Soulier syndrome (ORPHA:274, very frequent); Bernard-Soulier syndrome (OMIM:231200, 1/1)
- ITGB3 (integrin subunit beta 3): Autosomal dominant macrothrombocytopenia (ORPHA:140957, very frequent)
- PRKACG (protein kinase cAMP-activated catalytic subunit gamma): platelet-type bleeding disorder 19 (OMIM:616176, 2/2)
